Transcription factor: UME1 (Ume1p)
Species: Saccharomyces cerevisiae
Database: TFLink, small-scale evidence

Targets (1):
- IME2 (protein kinase IME2): tag visualisation by enzyme assay [Yeastract]; PMID 9234739, 24170807
